Set: PANK4
Species: Homo sapiens
Database: Harmonizome dataset Pathway Commons Protein-Protein Interactions
Description: pantothenate kinase 4. This gene encodes a protein belonging to the pantothenate kinase family. Pantothenate kinase is a key regulatory enzyme in the biosynthesis of coenzyme A (CoA) in bacteria and mammalian cells. It catalyzes the first committed step in the universal biosynthetic pathway leading to CoA and is itself subject to regulation through feedback inhibition by CoA. This family member is most abundant in muscle but is expressed in all tissues. [provided by RefSeq, Jul 2008] (NCBI Entrez Gene Database, 55229)
Link: http://www.ncbi.nlm.nih.gov/gene/55229
Set type: interacting protein
Association: protein-protein associations from low-throughput or high-throughput protein-protein interaction data
Measurement: association by data aggregation

Genes (20):
- ACTR2 (actin related protein 2)
- BAG1 (BAG cochaperone 1)
- CDK20 (cyclin dependent kinase 20)
- EEF2K (eukaryotic elongation factor 2 kinase)
- EFL1 (elongation factor like GTPase 1)
- EGFR (epidermal growth factor receptor)
- KIFBP (kinesin family binding protein)
- NSUN2 (NOP2/Sun RNA methyltransferase 2)
- OSGEP (O-sialoglycoprotein endopeptidase)
- PEA15 (proliferation and apoptosis adaptor protein 15)
- PTPN6 (protein tyrosine phosphatase non-receptor type 6)
- RANGAP1 (Ran GTPase activating protein 1)
- RMC1 (regulator of MON1-CCZ1)
- SAE1 (SUMO1 activating enzyme subunit 1)
- TERF2IP (TERF2 interacting protein)
- TP53RK (TP53 regulating kinase)
- TPD52L2 (TPD52 like 2)
- UBC (ubiquitin C)
- UBE3C (ubiquitin protein ligase E3C)
- UFM1 (ubiquitin fold modifier 1)
